# gga-miR-7451-5p

Organism: Gallus gallus
Source: miRDB v6.0
Method: targets predicted by MirTarget, scored from 50 to 100; a score above 80 is most likely real

Predicted targets, score 80 to 90 (49):
FAM149B1, GUCY1A2, ENTPD3, ASB6, CYP2D6, TWIST1, NTRK3, AACS, AMD1, CALN1, FBXL5, XKR6, JCHAIN, VNN2, TGIF1, EIF5B, SYNJ1, TMEM242, SOX12, GAB2, C1S, ZBTB18, COL6A2, UBE2H, MFSD2B,
PLEKHF2, ZNF608, PDE3A, NUFIP1, COL12A1, ALPK2, GPR20, MFAP3, ETNK1, TFAP2B, STARD5, PTAR1, SMAD7B, ZER1, NAALADL2, MARCHF11, LOC101750509, TRIM24, LECT1, LBR, ST3GAL5, UBE2E2, ANKIB1, NEURL1

Predicted targets, score 90 to 100 (18):
ANKRD44 ATAD1 ATRN CTNNA3 ELFN1 FBXO47 FRA10AC1 GAS7 GFOD2 HIC2 HMG20A LYPD2 METTL11B RBBP7 RND3 SH3PXD2A SMAD7 YWHAG

Transcript models since retired from RefSeq, score 80 or more (28):
- XM_004935790
- XM_004939433
- XM_004942264
- XM_004942659
- XM_004943311
- XM_004949695
- XM_015276526
- XM_015279473
- XM_015279474
- XM_015283233
- XM_015283627
- XM_015285889
- XM_015285890
- XM_015288648
- XM_015288813
- XM_015290229
- XM_015291525
- XM_015291623
- XM_015291728
- XM_015291850
- XM_015292035
- XM_015292294
- XM_015295215
- XM_015295220
- XM_015298628
- XM_015301620
- XM_420120
- XM_423779
